# blastocyst hatching

Organism: Rattus norvegicus
Source: Gene Ontology annotations
Aspect: biological process
Evidence codes: ISO sequence orthology

The hatching of the cellular blastocyst from the zona pellucida.

Genes annotated directly: acts upstream of or within, ISO (35):
- Akap3 (A-kinase anchoring protein 3)
- Ankrd7 (ankyrin repeat domain 7)
- Arhgdig (Rho GDP dissociation inhibitor gamma)
- Asf1b (anti-silencing function 1B histone chaperone)
- Bcor (BCL6 co-repressor)
- Ccdc62 (coiled-coil domain containing 62)
- Cmtm3 (CKLF-like MARVEL transmembrane domain containing 3)
- Coprs (coordinator of PRMT5 and differentiation stimulator)
- Ctr9 (CTR9 component of Paf1/RNA polymerase II complex)
- Fbll1 (fibrillarin like rRNA 2'-O-methyltransferase 1)
- Grn (granulin precursor)
- Hcfc1 (host cell factor C1)
- Hs3st6 (heparan sulfate-glucosamine 3-sulfotransferase 6)
- Lpar6 (lysophosphatidic acid receptor 6)
- Ndufa2 (NADH:ubiquinone oxidoreductase subunit A2)
- Necab1 (N-terminal EF-hand calcium binding protein 1)
- Pemt (phosphatidylethanolamine N-methyltransferase)
- Phf6 (PHD finger protein 6)
- Plpp4 (phospholipid phosphatase 4)
- Ppp4r4 (protein phosphatase 4, regulatory subunit 4)
- Prss29 (serine protease 29)
- Rbbp8 (RB binding protein 8, endonuclease)
- Slc25a34 (solute carrier family 25, member 34)
- Slc35e2b (solute carrier family 35, member E2B)
- Smarca4 (SWI/SNF related BAF chromatin remodeling complex subunit ATPase 4)
- Smarcb1 (SWI/SNF related BAF chromatin remodeling complex subunit B1)
- Smim14 (small integral membrane protein 14)
- St8sia6 (ST8 alpha-N-acetyl-neuraminide alpha-2,8-sialyltransferase 6)
- Stmn3 (stathmin 3)
- Suds3 (SIN3A corepressor complex component SDS3)
- Suv39h1 (SUV39H1 histone lysine methyltransferase)
- Tbl1xr1 (TBL1X/Y related 1)
- Ube2a (ubiquitin-conjugating enzyme E2A)
- Zbed6 (zinc finger, BED-type containing 6)
- Zfp14 (ZFP14 zinc finger protein)

Identifier: GO:0001835
Parent terms: is a hatching; part of blastocyst development
